# GGGAGAG

Organism: Gallus gallus
Source: miEAA, miRBase Seed family mature

microRNAs (1):
- gga-miR-30c-1-3p
